Organism: Homo sapiens
Source: Harmonizome dataset Allen Brain Atlas Prenatal Human Brain Tissue Gene Expression Profiles
Set type: tissue
Association: gene-tissue associations by differential expression of gene across tissues
Measurement: gene expression by microarray

High expression (1148):
FAM201B, TAF1C, FJX1, BCL6, CARNS1, ACTN3, PRPS2, GPSM1, TBCCD1, SNAPC5, CPSF4L, RHOQP3, ADAMTS7P3, DUOX2, FTCDNL1, NEO1, TSTD2, TBC1D17, SFXN3, CCDC28B, CYP26C1, ACTN2, RNPS1, EIF5A, THG1L,
MAGIX, TSPAN14, AGFG1, ZDHHC2, UCK2, UBOX5, CYP1A1, NOL7, RASSF2, TPRN, CTBP1-DT, OTOR, RAB29, LRRC3C, ADD2, GTF2H4, CHMP6, COQ4, LOC126170, SLX9P1, MRPS11, UBE2DNL, ACLY, SIRT7, VMA12,
TDRD7, TNFSF18, RALGPS1, RBM24, ACAP3, CHST11, ZPBP2, KYNU, HHIPL1, WNK2, FAHD1, CXXC1, AP4M1, ZBTB49, MRPL10, ZNF512, C8orf33, RUSC1, PPID, SCD5, GJC1, MOGAT3, SMR3A, PLA2G10, DLGAP1,
TOP3B, RAP1GAP, FASTKD4, RHOU, C9orf152, TINAGL1, DACT1, STRADA, TMEM184A, PGC, FABP7, TSPYL1, HARBI1, GNAO1, NDUFAF2, PRG3, COPS7B, RTEL1, MORC2-AS1, QTRT1, SMPDL3A, FBXO46, ANKRD44, SHISA2, TLE3,
REG1CP, MAP7D1, PLAC8L1, ATF4, BRME1, MAGI2, SOWAHC, HSD17B7, KIFC3, KCNG2, MRPL38, BRSK2, LRRC3, CLDN16, REXO4, ERICH1, EIF3B, PTPN2, STK11, ZNF48, ZNF875, ITPR1, OR14A16, MVK, LOC729603,
ZNF76, PLA2G6, LGALS8, FDFT1, ZNF589, LRFN1, MRTFA, THEMIS2, CACNB3, DAZAP1, ADAMTS7, PTPN23, SIRAL1, SLC19A4P, RAP2B, PPP1R18, FERMT2, MED22, STMN1, JMJD7, KRT38, CNOT3, DOK3, RRP7BP, XPO5,
SRR, TMEM8B, SLC9A1, SLC26A1, HEATR1, PAOX, PLSCR3, PCSK2, KLC4, SREBF2, FAM222B, KIF16B, VPS28, NUTM2F, MAMDC4, TIMM44, POLR3D, MED15, INHBA, FAM50A, BCDIN3D, MBD1, FLJ40712, XRCC6P5, MC5R,
TSNARE1, CNOT10, NHSL1, KLHL25, ANKH, LOC100129034, NELFA, SEC22C, ABCC3, GAS6, SDHAF2, MAPKBP1, FAM131B, MAN1C1, AFMID, TSPO, PLXNA4, RCC1, MRPS27, PPP6R2, LIG3, WDR45, USP48, SETD1B, CHMP4A,
ALAS1, ST3GAL1, EDA, CAP1, CCDC57, EXD3, TRAFD1, MYO19, NEIL1, MTA1, DPP6, TMEM102, LY9, MAST2, RNF32-DT, FXR2, ACSS2, CD24, TRAF6, GTF2H1, DOK5, BRF1, SLC25A3, LATS1, ZNF620,
PRR16, PAK5, GTF2F1, AARS2, TOR2A, CSRNP2, SYNE1, KAT5, DNAH1, TUBB2B, AP4B1, LDLRAD4, ACD, BCL2, PGS1, GGA3, ST3GAL3, LGR5, BTBD6, IZUMO1R, ESR2, TTLL1, SRGAP2, FLJ23867, RPS26,
PPRC1, XPO6, VTN, HAUS7, RALGDS, MACO1, NDRG3, MCOLN1, KLHL4, DDX49, SNUPN, BRPF1, LSS, LARP6, MACROD1, BAX, RBM19, GATC, SLC9A2, SPATA31F3, PISD, SRGAP1, EXOSC5, LRRC26, INTS11,
CENPBD1P, MAPK7, MED27, MRPL4, ATAT1, RHOT2, CSK, EXOC2, KDM5C, MOK, KCNK2, RNF207, C7orf25, NUP42, DYNLRB1, PNO1, TRIM77, FNIP1, PDXDC1, TNR, TEPSIN, HSD17B7P2, OR5T3, COPE, SACK1H,
WDR46, DNM1P46, TRIM27, SEH1L, NCOA5, CHKB, POLR2J2, KLHL8, L3MBTL3, VIPAS39, POU6F1, ALKBH2, THAP3, SDHAF1, ABCC5, CHN2, SPTBN4, CCDC120, SNHG15, PRCC, ACAD10, OTUB1, MYO15A, SLC7A5P2, KCTD10,
KDM2B, APBA3, PPP1R10, ZBTB34, PRSS22, GDPD4, CCBE1, GSDMB, MYCN, PANK4, ZFAND5, IL21R, HERC2, ZNF282, RPL7L1, MPC2, POGK, CRSP8P, RBM6, COMMD7, NCR3, LOC100131471, SLC16A2, MRRF, ZFYVE19,
PHKA2, KTI12, PLEKHG2, DNMT1, PRPSAP1, FAM50B, RSL1D1, GID8, CLEC4A, RRP7A, CD2BP2, YPEL3, UBE2H, IRS1, PPIA, GTPBP1, CUEDC2, LPAR2, TUT4, SETDB1, LINC02145, DYRK2, IKBKG, DHX30, DDX41,
LRRC8E, MPZL1, LINC01011, LIN28A, CSN1S1, GET4, SLC41A3, RPL27, GTPBP3, AXIN1, STAT2, MRM3, NUB1, PAFAH1B3, PCDHGA7, DDX19B, CPTP, BBC3, MAPK11, PGD, NEU1, CLASP1, ZNF341, ATG13, PHC1,
ARRB1, ILF3, OXA1L, TLX1NB, ABL2, TTLL12, MAB21L3, SART1, KLHL33, INPP5E, OTULINL, LRRC14, ANAPC5, LILRA4, ITPA, SSU72, RABL2A, SNRPB2, OSBPL2, FKBP1A, RNASEK, F8A1, TTC9C, BLOC1S3, SDK1,
ARPC3P3, ELAVL3, HYAL1, ENTR1P2, LYPD6B, SCGB2B2, SAC3D1, YDJC, GORASP1, R3HDM1, NICN1, APOA4, ZNF74, CIMAP1A, RMC1, TSEN54, CASTOR3P, PIP4K2B, CAP2, CATSPER4, SBK2, CSNK2A2, SH3BP2, GH2, NOP2,
MTMR9LP, ZER1, PRKCZ, LOC342541, JAG2, DDX24, SOX12, ZNF142, SAG, MPC1, BYSL, NELFB, OSBPL5, NEUROG3, LY6G6E, SMPD4, ZSCAN22, ENDOG, TMEM105, ZNF836, OR9Q1, OR10H3, CDC123, STMN4, CYTIP,
IWS1, PNKP, ERCC3, NUDT19, SPDYE1, PPEF1, ALG9, GDF7, MRPL44, FAM32A, TGM7, MED25, PFKFB4, NFKBIE, CBLB, SLC31A2, BCL7B, MANEAL, CLASRP, GPATCH3, HAND1, SCAPER, GAL3ST3, OR1F1, GALE,
RPUSD2, SLC34A1, CORO7, ZGPAT, ZNF814, MLST8, AARS1, PPFIA2, FAM13A, ENTPD5, ZNF552, LOC402644, FAM174C, APCS, LY6G6C, GHRHR, SCNN1B, C1orf141, LOC100129138, CIAO3, RASGEF1C, PIN4P1, NUDT3, NFS1, HOXB9,
FBXL18, ST3GAL2, NRSN2, PHETA2, GRWD1, CNDP2, TRIM46, CRHR2, VPS33B, ZBTB18, LOC100128775, LY6G5B, MYOD1, IAH1, INO80E, CASS4, MAGEA5P, AP5Z1, PAK4, B3GALT1, RPL5, NEURL4, MARS2, TMCO2, ZNF16,
C19orf44, NOB1, BLVRA, DTX4, NR2C2AP, SURF6, ATN1, NAPRT, TRUB2, AMIGO3, KCNK9, HDGFL1, AGK, SPDYE5, KBTBD4, APC2, RBL2, RAB33A, SERBP1, SMYD5, IMPDH2, NOL12, ANKRD27, GMIP, GMPPA,
AFAP1, NTHL1, FADS2, GPKOW, LOC645937, NMBR, MTCL2, FBXW4P1, RILPL1, MYC, A1BG, SLX9, CC2D1B, MIEF2, SCYL1, CTPS1, CTDNEP1, PFDN6, TSC2, BID, SEPTIN5, KBTBD8, CLOCK, POLR2G, FBXO6,
TRAPPC9, NMRAL1, SPTBN2, PRDM15, BMP15, EIF2B5, PIP4P1, TELO2, TRNAU1AP, FLAD1, TUFM, REC8, RNPEP, ZNF317, STIP1, SRF, LASP1, LOC131055, EPS15L1, MPG, BAIAP2-DT, MLX, SUFU, MYADM, SEC16A,
ATP13A1, TKT, ELK1, FLRT2, IL36R, HRH4, PSD, ZBTB48, CDC37, ARRB2, TTC36, NOP16, TTF1, SNAPC2, HS6ST1, LINC00938, ELMO2, SEPHS2, SBNO2, CCNQ, PRECSIT, R3HDM2, MON1A, GNAZ, RABL6,
TTL, RERE, PSMG2, TAFA1, SAP130, RELA, KNOP1, FLCN, TOP1MT, ATXN2, AP3B2, AKT1S1, DHCR24, ZSWIM1, AKT1, ADAM22, ZNF629, ZZEF1, IL15, GON4L, POLR1B, ENTR1, EMD, MGC34800, AP4S1,
FCRL2, ZNF840P, LRFN4, LOC554206, TMEM234, FTSJ1, ARHGAP15, BACH2, EIF4A1, RASL10A, LOC392352, KLF10, MGAT4D, TNRC18, SEMA4C, NPR2, ERCC2, LOC727930, PMVK, EPHB6, SH2D4B, IFNL2, LRIG2, H6PD, ASB6,
DUS3L, OR52N5, LOC644422, SELENOS, FEZ1, LOXL3, AICDA, OR7A17, DOHH, PSMB3, ZBTB3, LOC646670, TALDO1, TNFSF8, CNPPD1, DOT1L, FRZB, ZDHHC8BP, CEP162, LONP1, SSBP2, SKIC2, GOLGA2, NOC4L, PRR13P3,
HCN1, ARHGEF11, RIMS4, JAGN1, TICAM1, SYVN1, TRAPPC14, MYBPH, FABP1, MRM1, ZMAT5, HTRA2, THBS1, DNAJC17, SUPT6H, TMEM185A, LOC100130507, NPBWR1, MATCAP2, TRIM11, PRPF31, HINT2, ISYNA1, KIF3C, AKAP8L,
TMCC1, LOC339352, BOLA2, DNAJC14, AUP1, LOC100288893, TOMM40, LBX2, RRP1, MRPS2, TRPC4AP, UNC13D, TUBB3, VARS1, THAP11, ESRRA, POU3F1, KLC2, SC5D, MLXIP, EXOSC1, WNT5B, HARS1, ESPNL, LOC100132249,
TXLNGY, GPR85, AHDC1, DAZAP2, LINC00301, PSMA8, MARCKSL1, SIN3B, QNG1, LOC728327, DPH2, MINDY3, SERPINE3, VSTM2B, UNC5C, AAMP, ABCF2, EIF6, UCP3, ALOXE3, CELSR3, LINC00265, SEC31A, ZNF284, LOC100130856,
ZNF706, GPR35, EEF1A1, RSU1, SAP30BP, PWP1, OR5K1, ARHGEF18, CDIP1, EXOSC6, FAM20C, RNF113B, CARMIL2, RNASE9, AKR1A1, PCYT2, NKPD1, ANKRD34A, GAPDHS, INO80B, E4F1, MZF1, BBS12, PROX2, MASP2,
ACTBL2, KCNK15, MEF2C, SPPL3, TCTN2, AGAP2-AS1, ASB7, ATIC, SAT2, RNF166, BLOC1S4, IPO13, TUBGCP6, UBALD1, MAGEE2, OR1N1, UBP1, RUVBL1, GGT2P, NPY4R, SPACA9, MED19, DOC2GP, DHDDS, DLG3,
LOC728739, LETM1, XRN2, EBP, TRAPPC4, CYTH2, ENPP7, COL9A3, EIF1AD, PTPRO, FAM241A, FUBP1, HAGLR, RAB7A, PTGR2, LINC00475, ACAT2, ZNF444, POLD2, ZNF551, OR5K4, OR4D2, LMTK3, LOC100418883, MAN2A2,
HLA-DOB, TIAM2, LDLRAD3, YRDC, SLC9A8, ANO10, RETREG3, FAM25A, ATF1, PCED1A, LOC100128108, C11orf68, ELK3, TRAPPC3, ECHDC3, PPP2R2D, TGM3, CHST5, MAPK12, F9, ZNF574, PABPC1P2, TERF2, FAAP24, TTC4,
SYCN, ITPKC, LIAT1, KIAA0319, JMJD7-PLA2G4B, LINC01003, FEM1A, INTS10, SEC14L1, RAMP3, CTU1, NUP62, ZKSCAN7, WHRN, PMS2, NDUFB11, IDH3B, WDR74, RABL2B, LINC01114, CHCHD4, RSPO2, INKA1, MRI1, NFIL3,
WASH2P, TMED1, ATXN7L1, PTGIS, CDC42EP4, GAK, EIF2S2, FCHO1, MAGEB16, ZFAND2B, FLT4, TSG101, CAPNS2, ARID3B, PRR5-ARHGAP8, FLYWCH1, STYXL1, RPLP0, ZNF428, AHSA1, TBCC, WDR70, GAPDH, ADPRS, B4GALT7,
CDH24, CLDN20, CTTN, LOC148709, SART3, PTPA, AMMECR1L, PPP1R8, LEFTY1, ZNF221, ANKRD37, LSM10, IER5L, RANBP9, KCNH2, PMM1, FOXN1, PSTPIP2, IGLON5, BTRC, DDX46, LOC645181, RAI1, TMEM127, UBXN11,
PSMD9, PQBP1, ZNF324B, PUS1, SF3A1, SERPINE2, DCTN2, GSK3A, ARHGAP33, PPP3CC, TGFA, KERA, HDHD5, TPM4, CCDC142, SHANK1, P2RY11, DAGLB, PTP4A1, TMSB4XP8, LOC100132319, TCEAL1, INAFM1, SNTG2, AQP7,
PRR14, CHST15, OR6T1, BRD2, CACNA1E, POLR3E, C19orf47, GBGT1, FDPS, TMEM186, LRRC45, HAAO, PTGER2, EIF2S3, LOC100287590, IER2, ERG28, SNX12, USP26, NCOA1, APLP1, LPL, ATMIN, ACVR1B, EIF4H,
RAB4B, DPYSL3, MYADML2, RNF113A, LOC90784, PPIAP26, OR1D2, LOC644794, TUBAL3, PRKAB1, CCDC149, KLK3, FPGS, NSDHL, EML1, EPN1, RNH1, LRRC2, ACTL10, VPS35L, ZNF628, ASXL1, ADCY1, SEMA6C, PCYOX1,
GJB3, DUSP8P1, CCT4, PSMG4, LGI4, HSD17B3, RGL1, C11orf21, DDA1, PVT1, INO80D, PAM16, TUBB4A, CPSF2, SSU72P1, EIF3C, PHLDB1, SH3YL1, LOC401913, DHCR7, SERHL2, STK31, SLX1A, SENP3, PRR3,
SEPHS1P1, ZNF689, MAT1A, ATRN, GRAMD1A, SMTN, ATF7IP, MPI, EIF4ENIF1, ZNF250, LCOR, PDCD2, AHCY, DBNL, KBTBD13, WRAP53, MTX1, PSMC5, BICDL1, ZNF605, YJU2B, TMEM240, KAT8, ASB10, SEMA4G,
NKAIN1, OR4A47, SLC26A4-AS1, TRIQK, TADA2B, CSMD2, EIF2B2, COLGALT1, DTNB, TAAR8, PWP2, PPP1R7, NBPF4, SNX32, STX4, MAGEB3, UBAP2L, NAGK, SHF, LRRC19, PDAP1, TSSK6, LRRC4B, CTRC, NEUROD2,
GTF3C5, CLVS1, TMEM44, AIMP2, COPG2, FLVCR1, FOXH1, WDR25, OR5M8, SYCE1, RTL9, SCRT2, SYS1, ARFIP2, DYNC1I1, ADAM7, UTP11, PRAMEF12, HAUS2, KMT2B, SLC29A3, EXOSC4, INSIG1

Low expression (452):
SLC40A1, LOC344593, WHAMMP3, NCAPG, DYNLRB2, IFI44L, PYGL, ITGB2, RHBDF2, ANOS1, QKI, CLGN, RBM43, FCGR3A, PLEK, SNX13, IFI30, CXXC5, GIMAP5, QTRT2, MAGEL2, ZNF22-AS1, CHRFAM7A, CRISPLD1, MYO1F,
FAM117A, PDE8B, CCDC25, MED12L, CNTLN, DHRS3, SUCNR1, TESC, PRRC2C, GPR34, SNX24, MCCC2, TPTE, AZI2, DNAJC3, EDNRA, FOXC1, TRIM9, DDAH1, SAMD13, KRR1, SCLT1, SPP1, CHD1L, IKZF2,
SLC18B1, ZNF582, C1QTNF2, SESN3, CEP43, GINM1, CFH, RNF13, DNAAF11, CEBPD, MAD2L1, TMEM132C, PLEKHG1, SAMD4A, SOX8, SMCO4, EFHD1, NPTX2, CFAP418, S100A8, STAT1, HSP90B1, JAG1, CD53, RWDD1,
CFAP210, TSHZ1, ALOX5AP, KIF5B, TMEM229A, CCNT1, HLA-DRA, GLI3, EPB41L4A, LCP1, GMFG, C1QB, ARL5A, RDX, GXYLT1, SERPINB6, CCT6B, FRMD6, PLP1, SNX8, LRRIQ1, ITGAV, PLAAT4, AIF1, LRIG1,
LST1, PDE11A, LRP4, SLC16A6, ABT1, ME1, NPL, NID2, LDHD, CFAP298, SFMBT1, SLC25A18, APBB1IP, PDZRN4, LOC100128239, EDN1, KDSR, TLR7, LRRC36, FPR1, RFTN1, BMP6, CD302, WWC2, CYBB,
LAMP5, ZNHIT6, SWI5, SLC7A7, DUOXA1, SMIM3, VPS13A, SLC16A6P1, BBS4, PLXDC2, EMB, SLC8B1, TMEM100, LITAF, USP51, ARHGAP25, CHST6, SYK, C1orf54, DNAJC24, CCDC88B, CSF1R, TSTD3P, TPBG, ADRB2,
ABRAXAS2, CIMIP1, TRAM2, MAPDA, PURA, LILRP2, RGS10, PDPN, PRCP, OVOS1P, MNS1, TGFBR2, ANP32E, PDZD8, CHDH, ULK4P3, BHLHE41, LYN, TACC1, LEPROT, THBS4, WDR36, C1QA, HEG1, URI1,
ADAM15, CWC15, HRH1, RBM41, CARD10, ERBIN, SELENOK, GRID2, PLEKHA5, ATG10, TANC1, SSPN, AASDH, TMEM123, POLR3B, LANCL1, RNF135, ITM2A, ENPP5, CAPS2, ANGPT2, GJA1, UBXN4, BIRC3, CREB3L2,
PAM, RPE65, MAOA, CPEB1, HEPACAM, SLC15A3, COL3A1, BUB1B, ZWINT, CMTM5, QSER1, C1R, IFIT2, CGRRF1, SNX2, SRGN, UQCRB, LY96, DCPH1, WDR41, MPDZ, CCNJL, KNTC1, RIDA, CUL4B,
SMARCA5, WLS, SLC22A10, CEP112, OMG, DOCK8, POU6F2, TAF9B, IFT88, FAM107A, NET1, CA8, ZFAND6, UBR1, NDUFS4, ADD3, LINC00597, CLEC2B, HSDL2, SUMO3, PLCB4, HLA-B, USP40, AMPD3, VANGL1,
RFTN2, HIBCH, CBL, ATP8B4, ZMYND12, ANKRD9, MRC1, NLRP3, DGKB, NFATC1, VCAM1, EOGT, CDC42BPA, CLDND1, MMD2, CCDC8, FCGR1BP, LOXL1, NOSTRIN, TSHZ2, MICB, CCDC102B, EPAS1, MGST1, ATAD1,
SLC25A37, SLC2A1, LMO2, B2M, PON3, FBLN5, PTAFR, SLC39A8, OR2A9P, VPS13D, FSTL1, AASS, APOBEC3F, PARP12, PKIB, HLA-G, EGFEM1P, IMMP1L, KCTD8, HCST, MTMR10, IGSF5, RDH10, GLMN, VAMP3,
GOLIM4, CALD1, TTC23, CPD, IL6R, IL17RB, MRPL50, PMP22, CXCL16, SAMSN1, FILIP1L, IL17RA, HES1, TMEM232, COL11A1, ERAP2, CCDC160, DACH1, CRYZ, RAB31, RGS16, NAGA, SLC16A3, ANAPC16, TRIM56,
INAVA, MYOZ1, ERCC6L2, DIPK1C, GPR180, IFT70B, UBR7, SP110, PMP2, LARP7, HYOU1, ACER3, FGF1, FCGR1A, TMEM87A, FAM153B, PLD4, BAMBI, JAML, FAM43A, STEAP3, DSE, MNDA, SAT1, CA13,
PRKD2, CLU, GGACT, ZMAT1, SPICE1, STAC2, CARF, ADSS1, COL9A1, CDCA3, ALAS2, ZNF717, DTL, SMAD9, AHI1, ZBTB43, BATF, KANK1, RTP1, COPZ2, SYTL4, PLAAT2, SLITRK6, LOC729732, PALLD,
KIF20A, PPP1R3B, TMEM132E, PDK4, RADX, SLC9A9, CAPZA1, HLA-E, BRINP2, UQCRBP1, IQGAP2, TNFAIP3, TRADD, BCKDHB, ARHGAP11A, LOC283683, CCR1, SILC1, NUF2, P2RX6P, ADARB2, SFRP2, ZIC3, PALS1, PSMB8,
SLC4A4, OGFRL1, HMOX1, TMBIM1, FAM162A, LILRB4, SLC26A2, NT5DC1, ACOT13, KLF15, LOC646626, INKA2, LAPTM4B, ENOSF1, SPTY2D1, CENPK, SCAF11, PCGF5, RSPH1, CDK17, ACOT12, DDIT4, KCNQ1, MCC, LPAR4,
LOC341378, BORA, ARFIP1, CEBPB, HLA-J, SGTB, IGF2-AS, PNPT1, PRKCH, RBP1, IGSF10, TEX9, SIRPA, IFI6, RNASET2, DNMBP, DCAF17, PTGR3, P2RY12, DHRS9, GOLGA8EP, TOR4A, AJUBA, MLEC, PARP8,
PLIN5, EYA2

Gene list: outer CP in posteroinferior (ventral) parietal cortex
